# ETV3 (ETS variant transcription factor 3)

Organism: Homo sapiens
Source: ChEA3 tissue library, liver
Content: genes co-expressed with the factor in samples of this tissue

Co-expressed genes (300):
RALGAPB, RLF, ADAM17, TIPARP, RCOR1, RLIM, ZNF217, DYRK1A, TP53BP1, PIP5K1A, RASA1, DENND5A, SMCR8, SPTY2D1, FOSL2, DDX6, WDR47, TMX2P1, SSH1, SECISBP2L, MEF2D, ESYT2, SAMD8, UBXN7, PTPN1,
FXR1, GAB2, SNIP1, CSRNP2, USP37, CHD4, NUP153, MEX3C, TRAPPC10, AMPD3, PUM1, PCF11, CAMSAP1, PURB, UBR5, SLK, PCNX4, LEMD3, CCNT1, MAML2, TATDN2P2, YEATS2, AHCTF1, ACTR2, GSK3B,
IL1A, ZBTB4, YWHAG, HIPK1, KDM5A, DHX36, CDK17, RUNX1, SCAF8, TRIP12, ZNF609, MTF1, AP3B1, COPA, NSD1, DDX3X, FEM1B, CAMSAP2, LATS2, NUP58, RNF169, ITPRIP, DHX15, IREB2, ARL10,
IKZF2, KDM3B, TP53BP2, ZBTB11, APAF1, SUSD6, KDM5B, WDR26, KPNA4, PPP1R15B, CHD8, AHNAK, UBA6, ZBED4, PIKFYVE, MIDEAS, OTUD3, SMARCA5, OXSR1, RANBP2, RNF145, EPG5, ARFGEF1, MGA, NR4A3,
PPP1R18, SPAG9, JMY, GTF3C4, QRICH1, S1PR3, GPATCH2L, SNAI1, SOCS4, HACE1, AP4E1, SGTB, RYBP, E2F3, ETF1, ADAM10, BICD2, EMP1, KRR1P1, RELL1, RBMS1, HMGXB3, MEX3B, XPR1, FEM1C,
RNF111, TLE3, BACH1, RNF19B, AZIN1, RBM15, ZNF354C, ZNF304, DOCK9, KDM3A, TCF20, DHX40, TRIO, ITPKB, TASOR, ZC3H12C, AL365181.1, STAG1, MTR, DNAJB5, CSDE1, ASH1L, NCOA3, PRR14L, VIRMA,
GDF11, HSPG2, AKAP11, DENND3, S100PBP, RP11-382A20.3, FOXJ3, CHST11, CSNK1E, SLC41A1, KIRREL1, TAF2, SON, RECQL, SLC4A7, ABL1, ERCC6, B4GALT5, EP300, PTBP3, DGKH, LNPEP, JOSD1, TASOR2, NUP98,
TNKS, ZNF697, MED13L, ICAM5, UBR1, MCL1, OPRL1, ADNP2, PPP1R3D, EIF3A, LTN1, FUBP1, TNPO1, RAB23, STK35, CUL4B, TRERF1, ELL, HERC4, PPP1R8, ZFP28, AKAP10, KIAA0232, BTBD1, SIN3A,
KLC1, GATAD2B, IER3, PTPRE, YBX3, CSTF2T, KIF13A, ELF4, CLASP2, CBL, MIB1, ARHGEF2, PRDM4, SMCHD1, SWAP70, RASSF8, KLHL15, LUZP1, CSGALNACT2, ZBTB1, SYNGAP1, SMG6, XYLT1, ZFC3H1, PHF20,
TNFAIP3, ZNF236, MYO9A, APC, IFFO2, PAPOLG, SYNCRIP, SMC5, MAP7D1, UBE2E1, ASAP1, CHD1, ZBTB43, SCUBE3, TNKS2, ZNF317, ZFYVE9, EXOC8, CAND1, NR2C2, BOD1L1, CDC42SE1, GK5, SPRY3, USP34,
NFYA, DNAJC13, TMEM131, CAPN7, CEP85L, G3BP2, PRKD3, KLHL11, TSC22D2, DPP8, AAK1, RNMT, ARHGAP31, GON4L, METRNL, OTUD4, ECPAS, NRCAM, RP11-480I12.2, MFAP3, KIF5B, MTMR1, CUL3, TEX10, AREL1,
RAPGEF6, CDV3, PDGFB, UGCG, WNK1, LIMK1, ACAP2, CACNB1, UBAP2L, CEP97, SKIL, SKIC3, ARID5B, VPS13C, YLPM1, C10orf55, WAPL, KIDINS220, ZFYVE26, CHD2, ZNF398, CLASP1, SUZ12, CHD6, ATXN1L
